delayed suture closure
Mus musculus (genes given as human orthologs), Harmonizome dataset MPO Gene-Phenotype Associations

late onset of the fusion of the bones of the skull (Mammalian Phenotype Ontology, MP_0010743)

Link: http://www.informatics.jax.org/searches/Phat.cgi?id=MP:0010743
Set type: phenotype
Association: gene-phenotype associations from phenotyping studies of knockout mice
Measurement: association by various assays depending on phenotype

Genes (7):
ALKBH1 DLX5 FGFR2 FGFRL1 LRP6 SIK3 THRA
